# Empty Follicle Syndrome

Organism: Homo sapiens
Source: Harmonizome dataset DisGeNET Gene-Disease Associations
Set type: disease
Association: gene-disease associations curated from genetic association studies
Measurement: genetic association by data aggregation from genome-wide association and other genetic association studies

Genes (13):
- AGRP (agouti related neuropeptide)
- ARTN (artemin)
- CGA (glycoprotein hormones, alpha polypeptide)
- CGB3 (chorionic gonadotropin subunit beta 3)
- CGB5 (chorionic gonadotropin subunit beta 5)
- CGB8 (chorionic gonadotropin subunit beta 8)
- LHCGR (luteinizing hormone/choriogonadotropin receptor)
- MAPK3 (mitogen-activated protein kinase 3)
- PLA2G1B (phospholipase A2 group IB)
- PLB1 (phospholipase B1)
- YWHAZ (tyrosine 3-monooxygenase/tryptophan 5-monooxygenase activation protein zeta)
- ZP1 (zona pellucida glycoprotein 1)
- ZP3 (zona pellucida glycoprotein 3)

Link: https://www.disgenet.org/browser/0/1/0/C1328577
